calcineurin-NFAT signaling cascade
Danio rerio, Gene Ontology annotations

Any intracellular signal transduction in which the signal is passed on within the cell by activation of a member of the NFAT protein family as a consequence of NFAT dephosphorylation by Ca(2+)-activated calcineurin. The cascade begins with calcium-dependent activation of the phosphatase calcineurin. Calcineurin dephosphorylates multiple phosphoserine residues on NFAT, resulting in the translocation of NFAT to the nucleus. The cascade ends with regulation of transcription by NFAT. The calcineurin-NFAT cascade lies downstream of many cell surface receptors, including G protein-coupled receptors (GPCRs) and receptor tyrosine kinases (RTKs) that signal to mobilize calcium ions (Ca2+).

Identifier: GO:0033173
Parent terms: is a calcineurin-mediated signaling
Aspect: biological process
Evidence codes: IBA biological aspect of ancestor

Genes annotated directly: involved in, IBA (5):
nfam1, nfatc2a, nfatc2b, ppp3ca, ppp3cb
